Organism: Macaca mulatta
Source: Gene Ontology annotations
Aspect: biological process
Evidence codes: IBA biological aspect of ancestor; IEA electronic annotation

Genes annotated directly (3):
- ANKRD53 (ankyrin repeat domain 53): involved in, IBA; IEA
- BORA (BORA aurora kinase A activator): involved in, IBA; IEA
- FSD1 (fibronectin type III and SPRY domain containing 1): involved in, IEA; IBA

Genes annotated directly: involved in, IEA (12):
CLTC DCTN1 DYNC1H1 GNAI1 GPSM2 MAP9 NUMA1 NUP62 PSRC1 RAE1 TACC3 TPX2

Further genes annotated to more specific terms (24):
- EML3 (EMAP like 3)
- PLK1 (polo like kinase 1)
- VPS4B (vacuolar protein sorting 4 homolog B)
- CHMP5 (charged multivesicular body protein 5)
- CCSAP (centriole, cilia and spindle associated protein)
- CHMP6 (charged multivesicular body protein 6)
- CHMP4C (charged multivesicular body protein 4C)
- CHMP7 (charged multivesicular body protein 7)
- A0A5F8A6J7
- DRG1 (developmentally regulated GTP binding protein 1)
- CHMP4B (charged multivesicular body protein 4B)
- CHMP1B (charged multivesicular body protein 1B)
- CHMP3 (charged multivesicular body protein 3)
- CHMP4A (charged multivesicular body protein 4A)
- HERC1 (HECT and RLD domain containing E3 ubiquitin protein ligase family member 1)
- TM9SF1 (transmembrane 9 superfamily member 1)
- CEP97 (centrosomal protein 97)
- CHMP2B (charged multivesicular body protein 2B)
- HNRNPU (heterogeneous nuclear ribonucleoprotein U)
- TPR (translocated promoter region, nuclear basket protein)
- LOC720054 (heat shock 70 kDa protein 1A)
- CHMP2A (charged multivesicular body protein 2A)
- RCC1 (regulator of chromosome condensation 1)
- A0A1D5QK65

GO term: regulation of mitotic spindle organization
Any process that modulates the rate, frequency or extent of the assembly, arrangement of constituent parts, or disassembly of the microtubule spindle during a mitotic cell cycle.
Identifier: GO:0060236
Synonyms: regulation of mitotic spindle organisation
Parent terms: is a regulation of spindle organization
Regulates: regulates mitotic spindle organization
Child terms with annotated genes: regulation of mitotic spindle assembly (24)
